# Lymphoma, B-Cell

Organism: Homo sapiens
Source: Comparative Toxicogenomics Database

Therapeutic target genes (1):
- CSF3 (colony stimulating factor 3): PMID 11042651

Marker or mechanism genes (8):
- EAF2 (ELL associated factor 2): PMID 20564326
- JAK3 (Janus kinase 3): PMID 24837469
- MIR143 (microRNA 143): PMID 17892514
- MIR145 (microRNA 145): PMID 17892514
- NRAS (NRAS proto-oncogene, GTPase): PMID 14633661
- PTGS2 (prostaglandin-endoperoxide synthase 2): PMID 14654083
- PTPN1 (protein tyrosine phosphatase non-receptor type 1): PMID 24531327
- TNFSF8 (TNF superfamily member 8): PMID 9058727

Identifier: MESH:D016393
